L-lactate dehydrogenase (cytochrome) activity
Candida albicans SC5314, Gene Ontology annotations

Catalysis of the reaction: (S)-lactate + 2 [Fe(III)cytochrome c] = 2 [Fe(II)cytochrome c] + 2 H+ + pyruvate.

Identifier: GO:0004460
Parent terms: is a oxidoreductase activity, acting on the CH-OH group of donors, cytochrome as acceptor; is a L-lactate dehydrogenase activity
Aspect: molecular function
Evidence codes: IBA biological aspect of ancestor; NAS non-traceable author statement

Genes annotated directly (1):
- CYB2 (Cyb2p): enables, NAS PMID:15387822; IBA
